Disease: xeroderma pigmentosum
Species: Xenopus tropicalis
Database: Alliance of Genome Resources disease annotations
Description: A syndrome that is characterized by a deficiency in the ability to repair ultraviolet damage that has material basis in autosomal recessive inheritance of DNA repair.
Identifier: DOID:0050427
Synonyms: Kaposi's disease; Kaposi disease
Parent terms: is a autosomal recessive disease; is a pre-malignant neoplasm; is a pigmentation disease; is a syndrome; is a photosensitivity disease; is a Skin Abnormalities; is a Genetic Skin Diseases; is a DNA Repair-Deficiency Disorders
Child terms with annotated genes: XFE progeroid syndrome (2); xeroderma pigmentosum group A (2); xeroderma pigmentosum group C (1); xeroderma pigmentosum group D (1); xeroderma pigmentosum group E (1); xeroderma pigmentosum variant type (1); xeroderma pigmentosum group F (1); xeroderma pigmentosum group G (1); xeroderma pigmentosum group B (1); De Sanctis-Cacchione syndrome (1)
Evidence codes: IEA electronic annotation

Associated genes (10):
- ddb1 (damage-specific DNA binding protein 1): implicated via orthology, IEA based on ddb-1 (Cel)
- ddb2 (damage-specific DNA binding protein 2): implicated via orthology, IEA based on DDB2 (Hsa)
- ercc2 (excision repair cross-complementation group 2): implicated via orthology, IEA based on ERCC2 (Hsa), RAD3 (Sce), Xpd (Dme)
- ercc3 (excision repair cross-complementation group 3): implicated via orthology, IEA based on ERCC3 (Hsa), SSL2 (Sce), hay (Dme)
- ercc4 (excision repair cross-complementation group 4): implicated via orthology, IEA based on ERCC4 (Hsa), xpf-1 (Cel)
- ercc5 (excision repair cross-complementation group 5): implicated via orthology, IEA based on RAD2 (Sce), xpg-1 (Cel)
- polh (polymerase (DNA directed), eta): implicated via orthology, IEA based on PolH (Dme), RAD30 (Sce)
- terf2 (telomeric repeat binding factor 2): implicated via orthology, IEA based on Terf2 (Mmu)
- xpa (xeroderma pigmentosum, complementation group A): implicated via orthology, IEA based on XPA (Hsa), xpa-1 (Cel)
- xpc (xeroderma pigmentosum, complementation group C): implicated via orthology, IEA based on RAD4 (Sce), XPC (Hsa), xpc-1 (Cel)

Further genes annotated to more specific terms (2):
ercc6, ercc1
